Organism: Bos taurus
Source: Gene Ontology annotations
Aspect: biological process
Evidence codes: IBA biological aspect of ancestor; IEA electronic annotation; ISS sequence or structural similarity

Genes annotated directly (1):
- CEP19 (centrosomal protein 19): involved in, ISS; IBA; IEA

GO term: trans-Golgi to periciliary membrane compartment transport
The directed movement of substances from the trans-Golgi network to the periciliary membrane compartment, the specialized region of the plasma membrane surrounding the base of the cilium including the ciliary pocket, via vesicle-mediated transport.
Identifier: GO:0097712
Parent terms: is a Golgi to plasma membrane transport; part of cilium assembly
